# mammary placode formation (GO:0060596)

Organism: Mus musculus
Source: miEAA, GO Annotations indirect mature

microRNAs (18):
mmu-miR-137-3p mmu-miR-153-3p mmu-miR-17-5p mmu-miR-183-5p mmu-miR-19a-3p mmu-miR-20a-5p mmu-miR-30e-5p mmu-miR-329-3p mmu-miR-340-5p mmu-miR-3473c mmu-miR-362-3p mmu-miR-363-3p mmu-miR-466f-3p mmu-miR-466i-3p mmu-miR-466l-3p mmu-miR-466q mmu-miR-686 mmu-miR-92a-3p
